RPS6KA2 (ribosomal protein S6 kinase A2)
Homo sapiens, PTMsigDB

Category: kinase substrate sites from in vitro kinase-to-phosphosite screens

Substrates and sites (178):
- AARSD1: S174
- ABCF1: S105
- ACACA: S1762; S1766
- ACIN1 (apoptotic chromatin condensation inducer 1): S243
- AGPS: S65
- AHNAK: S135
- AIFM1: S112
- AIP: S43
- ALDOA: S354; T49
- ANXA2: T3
- ANXA5: T8
- APC: S1760
- ARFGAP3: S323
- ARFIP2: S222
- ARID1A: S1182
- BAG2: S31
- C1QBP: S213
- CALR: S195
- CAMSAP2: S1286
- CAPNS1: S88
- CARHSP1: S52
- CASC3: S10
- CAST: S449
- CCT2: S470; S143
- CDC42EP1: S343
- CDK1: S39
- CEP170: S881
- CHLSN: S97
- CHMP2A: S203
- CMPK1: S180
- CNOT12: S1620; S920
- CNPY2: S178
- COLGALT1 (collagen beta(1-O)galactosyltransferase 1): S607
- COPE (coat protein complex I subunit epsilon): S99
- CPOX (coproporphyrinogen oxidase): S112
- CRK: S194; S196
- CTNND1: S859
- CTPS1: S587
- CWC27: S206
- DAB2 (DAB adaptor protein 2): S193
- DCTN2: T79
- DIDO1: S1456
- DYNLL1: S14
- EEF1D: S86; S40
- EIF2A: S501
- EIF3C: S39
- EIF3H: S290
- EIF4B: S406
- EIF6: S6
- EPRS1: S880
- EPS15: S746
- EPS15L1: S377
- FAM91A1: S332
- FEN1: S271
- FKBP4: S15
- FLNA: S2144; S2150
- FRYL: S1957
- GAPVD1: S740; S742; S746
- GCN1: S2657
- GLRX3: S117
- GPHN: S262
- GPS1: S470
- GTF3C1: S848
- H1-10: S2
- HDGF: S83; S107
- HDGFL2: S395
- HNRNPK: S393
- HNRNPR: S426
- HNRNPU: S780
- HSPA9: S148
- IDH1: S6
- IGF2R: S2479
- JPT1: S42
- JPT2: S45
- KGD4: S90
- KLC2: S351
- KPNA2: S88
- KRI1: S93
- KRT18: S305
- LARP1: S746; S747
- LDHA: S310
- LDHB: S320; S44
- LIMCH1: S762
- LUZP1: T958
- MACF1: S3271; S2362
- MAGED2: S247
- MAP3K2: S239
- MAP3K20: S567
- MCM7: S392
- MCMBP: S193
- METTL1: S27
- METTL13: S181
- MMUT: S481
- MTHFD1: S318
- MYBBP1A: S1186
- MYH10: S1952
- MYH9: S1304
- NAP1L4 (nucleosome assembly protein 1 like 4): S53
- NCAPD2: S1330
- NCBP2: S11
- NCK1: S85
- NEK9: S332
- NELFE: S131
- NME1: S120
- NSFL1C: T73
- NT5C: S182
- OPTN: S469; T468
- OTUB1: S16
- P4HB: S427; S331
- PA2G4: S2
- PACS1 (phosphofurin acidic cluster sorting protein 1): S528
- PARD3 (par-3 family cell polarity regulator): S715
- PCNA: S152
- PDAP1: S176
- PDIA4: S468; S470
- PFAS: T216
- PHGDH: S12
- PHLDB2 (pleckstrin homology like domain family B member 2): S384; S387
- PIH1D1: S173
- PIKFYVE: S307
- PKM (pyruvate kinase M1/2): T95
- PLA2G4A: S724
- PLIN3: T204
- PPFIBP1: S641
- PPP3CA: S425
- PRDX3: S181
- PRDX6: S186
- PRKAR2A: S374; S58
- PROSER2: T45
- PRRC2A: S457
- PRRC2B: S1153; S1132
- QTRT2: S114
- RAB3GAP1: S676; S340
- RANBP3: S58
- RBM28: S503
- RELCH: S180
- RPL10A: S2; S3
- RPL18A: S123
- RPRD1B: S3
- RPS27A: S57
- RPS6: S148
- RPS6KA2: S679; S377; S717; T574
- RPS7: T121; T123
- RPSA: S2
- RREB1: S1167
- SACK1G: S366
- SEC16A (SEC16 homolog A, endoplasmic reticulum export factor): S1149
- SERBP1: S199; S205
- SF3A2: S153
- SGPP1: T114
- SHC1: S212
- SLK (STE20 like kinase): T1202
- SMARCA5: S137
- SND1 (staphylococcal nuclease and tudor domain containing 1): S150
- SNRPA1: S212; T239
- SNRPE: S89
- SRPRB: S257
- SRSF2 (serine and arginine rich splicing factor 2): S2
- SRSF6: S301; S297; S299
- TARS1: S39; S702
- TCEA1: S114
- TKT: S3; S439
- TRIM28: S138
- TSC22D3: S34
- TWF1: S140
- UBA1: S780
- UBA5: S44
- UBR5: S2369
- UPF3B: S166
- VGLL4: S28
- WARS1: S351
- WASHC2C: S278; T276
- WDR26: S123
- WDR62: S49; T50
- YTHDC2: S1201; S1202
- ZC3HC1: T352
- ZFC3H1: S42
- ZNF185: S228
